Pathway: BTG Family Proteins and Cell Cycle Regulation
Species: Homo sapiens
Database: SMPDB, Enrichment Map gene sets
Identifier: SMP0063773

Genes (10):
- BTG1 (BTG anti-proliferation factor 1)
- BTG2 (BTG anti-proliferation factor 2)
- CCND1 (cyclin D1)
- CHAF1A (chromatin assembly factor 1 subunit A)
- FGF1 (fibroblast growth factor 1)
- HOXB9 (homeobox B9)
- NGF (nerve growth factor)
- PRMT1 (protein arginine methyltransferase 1)
- RB1 (RB transcriptional corepressor 1)
- TP53 (tumor protein p53)
